TG(18:0/18:0/18:1(11Z))[iso3]
Homo sapiens, Harmonizome dataset HMDB Metabolites of Enzymes

Link: http://www.hmdb.ca/metabolites/HMDB10433
Set type: metabolite
Association: protein-metabolite associations by manual literature curation
Measurement: association by literature curation

Genes (26):
APOC2, CEL, CES1, DGAT1, DGAT2, GPAT3, LIPC, LIPE, LIPF, LIPG, LPL, MGLL, MOGAT1, MOGAT2, MOGAT3, MTTP, P4HB, PLB1, PLIN4, PNLIP, PNLIPRP1, PNLIPRP2, PNLIPRP3, PNPLA2, PNPLA3,
PNPLA4
